# Cell Adhesion Molecules

Organism: Homo sapiens
Source: Enrichr library PhenGenI Association 2021
Set type: genes mapped to variants associated with a trait
Resource: https://www.ncbi.nlm.nih.gov/gap/phegeni

Genes (108):
- PSMD3 (proteasome 26S subunit, non-ATPase 3)
- PRMT8 (protein arginine methyltransferase 8)
- PON1 (paraoxonase 1)
- ZDHHC21 (zDHHC palmitoyltransferase 21)
- COPS5P1 (COP9 signalosome subunit 5 pseudogene 1)
- RUFY4 (RUN and FYVE domain containing 4)
- IFTAP (intraflagellar transport associated protein)
- SLC35B3 (solute carrier family 35 member B3)
- CNTNAP5 (contactin associated protein family member 5)
- GPR26 (G protein-coupled receptor 26)
- LOC101929172
- BCL6 (BCL6 transcription repressor)
- SVIL (supervillin)
- MRS2P2 (MRS2 pseudogene 2)
- FTO-IT1 (FTO intronic transcript 1)
- PRKCQ-AS1 (PRKCQ antisense RNA 1)
- RBM33 (RNA binding motif protein 33)
- MYT1L (myelin transcription factor 1 like)
- AQP10 (aquaporin 10)
- MRM1 (mitochondrial rRNA methyltransferase 1)
- GPHB5 (glycoprotein hormone subunit beta 5)
- RPL7P47 (ribosomal protein L7 pseudogene 47)
- FAM178B (family with sequence similarity 178 member B)
- SHH (sonic hedgehog signaling molecule)
- LOC102724103
- KRT3 (keratin 3)
- HMGN1P23 (high mobility group nucleosome binding domain 1 pseudogene 23)
- NGEF (neuronal guanine nucleotide exchange factor)
- ACTBP3 (ACTB pseudogene 3)
- RPS26P39 (ribosomal protein S26 pseudogene 39)
- DPYS (dihydropyrimidinase)
- SORCS3 (sortilin related VPS10 domain containing receptor 3)
- VANGL1 (VANGL planar cell polarity protein 1)
- TMEM97P2 (transmembrane protein 97 pseudogene 2)
- RHOJ (ras homolog family member J)
- MCPH1 (microcephalin 1)
- LINC00836 (long independently transcribed non-coding RNA 836)
- KRT4 (keratin 4)
- ZNF57 (zinc finger protein 57)
- LOC730100
- TNIK (TRAF2 and NCK interacting kinase)
- ZNF423 (zinc finger protein 423)
- NAV2 (neuron navigator 2)
- CYBA (cytochrome b-245 alpha chain)
- PPP1R9A (protein phosphatase 1 regulatory subunit 9A)
- MEOX2 (mesenchyme homeobox 2)
- GNAL (G protein subunit alpha L)
- CSMD1 (CUB and Sushi multiple domains 1)
- ITGA11 (integrin subunit alpha 11)
- CLEC4M (C-type lectin domain family 4 member M)
- TBC1D1 (TBC1 domain family member 1)
- CATSPERE (catsper channel auxiliary subunit epsilon)
- RAB31 (RAB31, member RAS oncogene family)
- RNA5SP279 (RNA, 5S ribosomal pseudogene 279)
- CLDN10 (claudin 10)
- TARID (TCF21 antisense RNA inducing promoter demethylation)
- ATG5 (autophagy related 5)
- CNIH3 (cornichon family AMPA receptor auxiliary protein 3)
- NFYAP1 (nuclear transcription factor Y subunit alpha pseudogene 1)
- LPP-AS2 (LPP antisense RNA 2)
- EPB41L4A (erythrocyte membrane protein band 4.1 like 4A)
- SNX18 (sorting nexin 18)
- MSRA (methionine sulfoxide reductase A)
- RPS26P28 (ribosomal protein S26 pseudogene 28)
- BARHL2 (BarH like homeobox 2)
- RYBP (RING1 and YY1 binding protein)
- ATP8B2 (ATPase phospholipid transporting 8B2)
- CLDN10-AS1 (CLDN10 antisense RNA 1)
- ZNF326 (zinc finger protein 326)
- XYLT1 (xylosyltransferase 1)
- ODAD2 (outer dynein arm docking complex subunit 2)
- LOC101927998
- GFRA2 (GDNF family receptor alpha 2)
- TPH2 (tryptophan hydroxylase 2)
- LGMNP1 (legumain pseudogene 1)
- PTPRG (protein tyrosine phosphatase receptor type G)
- FGF12 (fibroblast growth factor 12)
- IRX3 (iroquois homeobox 3)
- H1-8 (H1.8 linker histone)
- ARID1B (AT-rich interaction domain 1B)
- MTND5P3 (MT-ND5 pseudogene 3)
- RNA5SP180 (RNA, 5S ribosomal pseudogene 180)
- CTNNA2 (catenin alpha 2)
- COBL (cordon-bleu WH2 repeat protein)
- ATF1P1 (activating transcription factor 1 pseudogene 1)
- SMARCA2 (SWI/SNF related BAF chromatin remodeling complex subunit ATPase 2)
- ATXN10 (ataxin 10)
- ZNF77 (zinc finger protein 77)
- RPL23AP54 (ribosomal protein L23a pseudogene 54)
- EEF1E1 (eukaryotic translation elongation factor 1 epsilon 1)
- ROBO2 (roundabout guidance receptor 2)
- RPL21P59 (ribosomal protein L21 pseudogene 59)
- MOXD1 (monooxygenase DBH like 1)
- FBLN1 (fibulin 1)
- LINC00706 (long independently transcribed non-coding RNA 706)
- SCARNA27 (small Cajal body-specific RNA 27)
- ESM1 (endothelial cell specific molecule 1)
- LINC00351 (long independently transcribed non-coding RNA 351)
- NKAIN2 (sodium/potassium transporting ATPase interacting 2)
- GRIN2B (glutamate ionotropic receptor NMDA type subunit 2B)
- EEF1E1-BLOC1S5 (EEF1E1-BLOC1S5 readthrough (NMD candidate))
- RPS15P6 (ribosomal protein S15 pseudogene 6)
- LHX1 (LIM homeobox 1)
- RORC (RAR related orphan receptor C)
- RPL7AP56 (ribosomal protein L7a pseudogene 56)
- PRKD1 (protein kinase D1)
- MIR6809 (microRNA 6809)
- RPS26P54 (ribosomal protein S26 pseudogene 54)
